Organism: Homo sapiens
Source: Enrichr library ARCHS4 Kinases Coexp
Set type: genes whose expression correlates most with the named gene across public RNA-seq samples
Resource: http://amp.pharm.mssm.edu/archs4

Genes (299):
SLC35F5, SNTA1, CALCR, XRCC1, TMEM115, RP11-266K4.1, TEFM, ZNF79, COPS6, CPZ, CFAP73, COL5A1, NEUROG2, ILF3, RPS26P21, ABL1, HELLS, LEFTY2, SYNGAP1, ACOX3, CHD4, AC083899.3, PDCD6IPP1, ATP5MGP4, TRIP6,
AC005077.8, SPACA7, TFCP2, TRABD2B, RAB17, XRCC2, RP11-420K14.1, GLI2, P3H2, MDK, CDON, OBSL1, FIG4, CTC-412M14.5, SP8, CCKBR, TBC1D2B, C6orf141, SLC2A3, PYCR1, RPP38, NKX3-2, NXN, PRIMA1, PODXL,
EPHB3, RP11-844P9.2, TSTD2, MCM8, CTCF, ADAMTS12, GAL3ST1, DDX12P, SF3B1, KCNJ14, TBX5, MEGF8, FBLN1, ARL17A, PABPC4L, ANKRD20A11P, LAMB1, GRPR, KIF26A, MARCHF9, RHOBTB3, APOOP5, PRTG, CUL4A, HSP90B1,
ZNF66, RPRM, IGF1, P3H1, HAUS3, SMAD6, TRIM28, H2BC21, MYH10, AIMP1P1, VCF1, MTMR9LP, BCL2L2-PABPN1, PDS5A, ARHGAP42, CYP21A2, MARK2, FAM90A11, NODAL, EFNB2, LZTS2, BLTP3B, CYP26A1, ZNF300P1, RCOR2,
FZD2, B4GALT2, MTARC1, RP11-492I2.1, TMTC2, MKS1, GATA6, PUM1, COL2A1, RP11-1264N5.1, RP4-765C7.2, TEAD3, TBCD, ECEL1, ARL4D, GTF3C4, PATZ1, SEMA3E, LUM, PTK7, KLHL15, PARD3, MRPL22, OVCH2, KLHDC1,
ASPN, FAM216A, ERBB4, STT3B, ZNF266, STX18, FREM1, THAP10, LRRC3, SLCO2A1, NUSAP1, LRIG3, RP11-52B19.1, OVOS2P, PAXBP1, MAGEB17, ARID3B, RP11-550I24.3, ZNF571, CTC-463N11.1, RP11-956J14.2, RP11-357G3.2, FKBP4, TEAD2, FBLN2,
TRAP1, NUTF2, QPRT, GSC, GATAD2A, RPL26, PLSCR2, ADGRA2, DCTN6, PNPLA4, FZD8, MN1, DACT2, MSH6, IGHMBP2, PTPN13, GPX8, FSCN1, FGF17, CTPS1, MIXL1, EMX1, SEMA3A, MFAP2, REC8,
SH3PXD2B, CBS, FKTN, ESPL1, ELOBP4, EVI5, ADCY10, LIFR, ZNF558, CCNG1, GDNF, KDM5A, FANCB, FGFR1, SEPTIN10, KIF18B, CHODL, RP11-792A8.1, PABPC1P11, MMACHC, MYBL2, DIAPH3, TIMMDC1, MEIOB, IL17RD,
SLC25A13, RPUSD4, PXDN, LONP1, IPO5, GLYATL1P2, ANKRD26, CTSV, COL3A1, LAMA1, INTS6L, COL14A1, SALL4, RPS23P10, MXRA5, FAT1, GTF2IP4, CHAF1A, RYK, FOXN3, FST, PAN2, CER1, DDX51, PLEKHA8,
RAD54L, MORC2, ADNP, PGBD1, ATAD5, MRPS21P8, NUP160, GPC4, SLC35B3, GAS1, G6PC3, ZDHHC14, PKDCC, CHRNA2, DHX36, IGF2BP1, RP11-551L14.8, UBFD1, SERPINH1, LEFTY1, DIO3, NUDT4, PBOV1, GOLGA8A, COLEC12,
COL4A6, CDH2, MMP11, FRRS1, GPS1, NMNAT1P3, SMARCA4, GOLGA4, ANAPC4, ANKRD20A7P, FZD7, YAP1, STXBP6, TCEAL9, TTC33, SFRP1, CDH11, BMP2, RP11-758I14.3, FAM184A, RP11-181D18.4, OTX2, SMC6, FGFR3, RP11-631M6.2,
FZD5, RAN, GATA4, CTC-250P20.2, CDCA8, RP11-113C12.4, FYTTD1P1, CEP290, RP11-599J14.2, SLFNL1, RP11-726G1.1, FERMT2, GOLGA2P9, COL10A1, FKBP10, IMPDH2, UTP20, ALS2, CABLES2, COL5A2, SOX17, ZIC3, COL4A5, LAPTM4B

Set: ROR2 human kinase ARCHS4 coexpression
